Organism: Mus musculus
Source: Gene Ontology annotations
Aspect: molecular function
Evidence codes: IEA electronic annotation; ISO sequence orthology; ISS sequence or structural similarity

Genes annotated directly (6):
- Ak4: enables, ISS; IEA; ISO
- Ak7: enables, ISS; ISO
- Cmpk2: enables, IEA
- Ak8: enables, ISS; IEA; ISO
- Ak9: enables, ISS; ISO
- Cmpk1: enables, IEA

GO term: dCMP kinase activity
Catalysis of the reaction: ATP + dCMP = ADP + dCDP.
Identifier: GO:0036431
Synonyms: ATP:dCMP phosphotransferase activity
Parent terms: is a deoxynucleoside phosphate kinase activity, ATP as phosphate donor
